melanin metabolic process
Candidozyma auris, Gene Ontology annotations

The chemical reactions and pathways involving melanins, pigments largely of animal origin. High molecular weight polymers of indole quinone, they are irregular polymeric structures and are divided into three groups: allomelanins in the plant kingdom and eumelanins and phaeomelanins in the animal kingdom.

Identifier: GO:0006582
Synonyms: melanin metabolism
Parent terms: is a phenol-containing compound metabolic process; is a secondary metabolic process; is a pigment metabolic process
Aspect: biological process
Evidence codes: IMP mutant phenotype

Genes annotated directly (1):
- TPK1 (cAMP-dependent protein kinase catalytic subunit TPK1): acts upstream of or within, IMP PMID:37760005
